# FBLN1-related developmental delay-central nervous system anomaly-syndactyly syndrome ORPHA:404451

Organism: Homo sapiens
Source: Enrichr library Orphanet Augmented 2021
Set type: genes associated with a disease
Resource: http://www.orphadata.org/

Genes (101):
ADCY6, ADGRL2, ALDH7A1, AMOTL1, AMOTL2, ANGPTL2, ANTXR1, ASAP3, BGN, BOC, CALD1, CCDC80, CCN1, CCN2, CDH11, CHST3, CLMP, CNN3, COL12A1, COL14A1, COL16A1, COL1A1, COL1A2, COL3A1, COL4A1,
COL4A2, COL4A5, COL5A1, COL5A2, CPZ, DAB2IP, DENND2B, DZIP1, EDNRA, EFEMP1, EFS, EGFR, ENAH, FARP1, FAT1, FAT4, FBLIM1, FBLN1, FBN1, FERMT2, FIBIN, FIGN, FKBP10, FKBP9, FSTL1,
GJA1, GLI2, HSPG2, IGFBP5, ISLR, KIRREL1, LAMB1, LIFR, LOX, LRIG3, LRP4, MAGI1, MEIS3, MFAP2, MID1, MMP2, MPDZ, MXRA5, NCKAP1, NOTCH3, NXN, OBSL1, PALLD, PAMR1, PAPPA,
PARVA, PCDH18, PHLDB1, PTK7, PTPN14, PTPN21, PTPRG, PXDN, RBFOX2, RBPMS, SCARA3, SFRP1, SH3D19, SLIT2, SLIT3, SMARCA1, SNAI2, SVEP1, SYDE1, TEAD1, TEAD3, THY1, TJP1, TMEM47, TUSC3,
YAP1
